# histone H3K9ac reader activity

Organism: Gallus gallus
Source: Gene Ontology annotations
Aspect: molecular function
Evidence codes: IEA electronic annotation

A histone reader that recognizes a histone H3 acetylated at lysine 9.

Genes annotated directly (1):
- MLLT3 (MLLT3, super elongation complex subunit): enables, IEA

Identifier: GO:0140072
Parent terms: is a histone H3 reader activity
